Structure: joint of auditory ossicle
Species: Mus musculus
Database: Alliance of Genome Resources curated wild-type expression
Identifier: EMAPA:38049
Parent terms: is a skeletal joint; part of middle ear
Child terms with annotated genes: incudomalleal joint (2)
Aspect: anatomical structure

Genes expressed here (2):
- Gdf5 (growth differentiation factor 5): (TS24, RNA in situ) PMID:18096605; (TS25, RNA in situ) PMID:18096605
- Nog (noggin): (TS24, RNA in situ) PMID:18096605

Further genes annotated to more specific terms (1):
- Nkx3-2 (NK3 homeobox 2)
